Organism: Homo sapiens
Source: Enrichr library Rummagene kinases
Set type: gene sets mined from supplementary tables of open-access papers
Resource: https://rummagene.com/

Genes (20):
- NUP160 (nucleoporin 160)
- SLC5A9 (solute carrier family 5 member 9)
- GYS1 (glycogen synthase 1)
- KPTN (kaptin, actin binding protein)
- CRH (corticotropin releasing hormone)
- GSK3A (glycogen synthase kinase 3 alpha)
- NCOA2 (nuclear receptor coactivator 2)
- CFTR (CF transmembrane conductance regulator)
- SORBS1 (sorbin and SH3 domain containing 1)
- AQP3 (aquaporin 3 (Gill blood group))
- ZAP70 (zeta chain of T cell receptor associated protein kinase 70)
- SRF (serum response factor)
- AKT1 (AKT serine/threonine kinase 1)
- ADCY8 (adenylate cyclase 8)
- HMGCR (3-hydroxy-3-methylglutaryl-CoA reductase)
- PFKL (phosphofructokinase, liver type)
- GCK (glucokinase)
- SPCS1 (signal peptidase complex subunit 1)
- CAPN10 (calpain 10)
- OSTN (osteocrin)

Gene list: PMC7523182-Table 2.XLSX-Glucose Metabolism pathways-PRKCZ PRKCZ
Study: PMC7523182
